leukotriene receptor binding
Mus musculus, Gene Ontology annotations

Binding to a leukotriene receptor.

Identifier: GO:0031774
Parent terms: is a G protein-coupled receptor binding
Aspect: molecular function
Evidence codes: ISO sequence orthology

Genes annotated directly (1):
- Fcgr1 (Fc receptor, IgG, high affinity I): enables, ISO
